Set: PMC7553275-ppat.1008851.s008.xlsx-UP aafA Genes overlap-Unique To Ileum
Species: Homo sapiens
Database: Enrichr library Rummagene signatures
Study: PMC7553275
Set type: gene sets mined from supplementary tables of open-access papers
Resource: https://rummagene.com/

Labelled up (46):
- ACTR6 (actin related protein 6)
- ARL6IP5 (ARF like GTPase 6 interacting protein 5)
- BST2 (bone marrow stromal cell antigen 2)
- C8G (complement C8 gamma chain)
- CAMLG (calcium modulating ligand)
- CAV2 (caveolin 2)
- CD164 (CD164 molecule)
- CIB1 (calcium and integrin binding 1)
- CPD (carboxypeptidase D)
- DUOXA1 (dual oxidase maturation factor 1)
- DUOXA2 (dual oxidase maturation factor 2)
- EIF4A2 (eukaryotic translation initiation factor 4A2)
- ERG28 (ergosterol biosynthesis 28 homolog)
- FIS1 (fission, mitochondrial 1)
- FUOM (fucose mutarotase)
- FXYD3 (FXYD domain containing ion transport regulator 3)
- GNG12 (G protein subunit gamma 12)
- GPR87 (G protein-coupled receptor 87)
- GPX4 (glutathione peroxidase 4)
- H1-2 (H1.2 linker histone, cluster member)
- HSD17B12 (hydroxysteroid 17-beta dehydrogenase 12)
- LAMTOR5 (late endosomal/lysosomal adaptor, MAPK and MTOR activator 5)
- LAPTM4A (lysosomal protein transmembrane 4 alpha)
- MAT2B (methionine adenosyltransferase 2 non-catalytic beta subunit)
- MIEN1 (migration and invasion enhancer 1)
- MKRN1 (makorin ring finger protein 1)
- MKRN4P (makorin ring finger protein 4, pseudogene)
- MVB12A (multivesicular body subunit 12A)
- NUCKS1 (nuclear casein kinase and cyclin dependent kinase substrate 1)
- NUDT8 (nudix hydrolase 8)
- PIK3IP1 (phosphoinositide-3-kinase interacting protein 1)
- PRAP1 (proline rich acidic protein 1)
- RNF7 (ring finger protein 7)
- S100A6 (S100 calcium binding protein A6)
- SDHD (succinate dehydrogenase complex subunit D)
- SELENOW (selenoprotein W)
- SGK1 (serum/glucocorticoid regulated kinase 1)
- SLFN5 (schlafen family member 5)
- SOX9 (SRY-box transcription factor 9)
- TBC1D15 (TBC1 domain family member 15)
- TMED2 (transmembrane p24 trafficking protein 2)
- TMED3 (transmembrane p24 trafficking protein 3)
- TSPAN13 (tetraspanin 13)
- TSTD1 (thiosulfate sulfurtransferase like domain containing 1)
- VPS26A (VPS26 retromer complex component A)
- VPS37D (VPS37D subunit of ESCRT-I)
